Organism: Homo sapiens
Source: Alliance of Genome Resources disease annotations
Evidence codes: IAGP association of genotype and phenotype; IDA direct assay; IEA electronic annotation; IEP expression pattern

Associated genes (9):
- OPTN (optineurin): marker, IEP PMID:22318854
- TBP (TATA-box binding protein): implicated, IAGP PMID:11448935
- PPP2R2B (protein phosphatase 2 regulatory subunit Bbeta): implicated, IAGP PMID:20629122
- ATXN10 (ataxin 10): implicated, IAGP PMID:11017075
- PRKCG (protein kinase C gamma): implicated, IAGP PMID:12644968
- SIL1 (SIL1 nucleotide exchange factor): implicated, IAGP
- CACNA1A (calcium voltage-gated channel subunit alpha1 A): implicated, IAGP PMID:10945665; IAGP PMID:8988170 | marker, IEP PMID:10369863
- CASP7 (caspase 7): implicated, IDA PMID:17646170
- PITRM1 (pitrilysin metallopeptidase 1): implicated via orthology, IEA based on CYM1 (Sce)

Further genes annotated to more specific terms (196):
AARS1, AARS2, ABCB7, ACO2, AFG3L2, AGTR1, ANKFY1, ANO10, APTX, ATCAY, ATG5, ATG7, ATM, ATN1, ATP2B3, ATP8A2, ATR, ATXN1, ATXN1L, ATXN2, ATXN2L, ATXN3, ATXN3L, ATXN7, ATXN7L1,
ATXN7L2, ATXN8, ATXN8OS, BAK1, BAX, BEAN1, BECN1, BIK, BRF1, CA8, CACNA1B, CACNA1E, CACNA1G, CACNA2D2, CACNB4, CAMTA1, CAPRIN1, CCDC88C, CHP1, COA7, COQ4, COQ8A, COQ8B, CWF19L1, DAB1,
DNAJC19, DNMT1, EEF2, ELOVL4, ELOVL5, EMC1, FAT2, FGF14, FRMD4A, FXN, GDAP2, GEMIN5, GFPT1, GFPT2, GON7, GRID2, GRM1, HDAC4, HSPA2, HSPA8, IFNG, IFT140, IL2, IL6, ITM2B,
ITPR1, ITPR2, ITPR3, KARS1, KCNC3, KCND3, KCNMA1, KIF1C, L2HGDH, LAGE3, MARS2, MME, MRE11, MSTO1, MT-ATP6, MT-ND1, MTPAP, NKX6-2, NOP56, NPTX1, NUP107, NUP133, OSGEP, PCNA, PDYN,
PIK3R5, PLD3, PMPCA, PNKP, PNPLA6, PNPLA7, PNPT1, POLG, POLG2, POLR3B, PPP2R2A, PPP2R2C, PPP2R2D, PRDX3, PUM1, RAB3A, RERE, RFC1, RNF216, RNU12, RPGRIP1L, RUBCN, S100B, SACS, SAMD9L,
SCYL1, SETX, SKOR2, SLC18A2, SLC1A1, SLC1A3, SLC1A4, SLC1A5, SLC1A6, SLC1A7, SLC9A1, SNX13, SNX14, SNX25, SPTB, SPTBN1, SPTBN2, SPTBN4, STUB1, SYNE1, SYT14, TARDBP, TBPL1, TBPL2, TDP1,
TDP2, TGM6, TH, THAP11, THG1L, TMEM240, TP53, TP53RK, TP63, TP73, TPP1, TPRKB, TRPC3, TTBK2, TTPA, TUBA4A, TUBB, TUBB1, TUBB2A, TUBB2B, TUBB3, TUBB4A, TUBB4B, TUBB6, TUBB8,
TUBB8B, TWNK, UBA5, UFM1, VAMP1, VLDLR, VPS11, VPS13A, VPS13C, VPS13D, VPS41, VWA3B, WDR4, WDR73, WDR81, WWOX, XRCC1, YRDC, ZFHX2, ZFHX3, ZFHX4

Disease: primary cerebellar degeneration
A heterogenous group of degenerative syndromes marked by progressive cerebellar dysfunction either in isolation or combined with other neurologic manifestations. Sporadic and inherited subtypes occur. Inheritance patterns include autosomal dominant, autosomal recessive, and X-linked.
Identifier: DOID:9277
Synonyms: corticostriatal spinal degeneration; corticostriatal-spinal degenerations; Early Onset Cerebellar Ataxia; Familial Spinocerebellar Degeneration; familial spinocerebellar degenerations; Hereditary Spinocerebellar Degeneration
Parent terms: is a neurodegenerative disease; is a cerebellar disease; is a spinal cord disease; is a Nervous System Heredodegenerative Disorders
Child terms with annotated genes: infantile cerebellar-retinal degeneration (1); neurodevelopmental disorder with cerebellar atrophy and motor dysfunction (1); cerebellar atrophy, developmental delay, and seizures (1); cerebellar atrophy with seizures and variable developmental delay (1); autosomal recessive spinocerebellar ataxia 2 (1); autosomal recessive spinocerebellar ataxia 19 (1); Galloway-Mowat syndrome (10); cerebellar atrophy, visual impairment, and psychomotor retardation (1); Friedreich ataxia (3); olivopontocerebellar atrophy (10); Spinocerebellar Ataxias (189)
